Dengue virus 2 Malaysia M2: curated Gene Ontology annotations
Source: UniProt-GOA
Evidence codes: ISS sequence or structural similarity

host cell endoplasmic reticulum membrane (cellular component, GO:0044167)
- P14338 (Genome polyprotein): located in, ISS

virion membrane (cellular component, GO:0055036)
- P14338: located in, ISS
